surfactant secretion
Gallus gallus, Gene Ontology annotations

The regulated release of surfactant by a cell or tissue.

Identifier: GO:0160069
Parent terms: is a secretion; part of surfactant homeostasis
Aspect: biological process
Evidence codes: IEA electronic annotation

Genes annotated directly (1):
- TMEM63B (transmembrane protein 63B): involved in, IEA
